GO term: extrinsic component of plasma membrane
Species: Pseudomonas aeruginosa PAO1
Database: Gene Ontology annotations
Description: The component of a plasma membrane consisting of gene products and protein complexes that are loosely bound to one of its surfaces, but not integrated into the hydrophobic region.
Identifier: GO:0019897
Synonyms: extrinsic to plasma membrane; peripheral plasma membrane protein
Parent terms: is a extrinsic component of membrane; part of plasma membrane
Aspect: cellular component
Evidence codes: IBA biological aspect of ancestor; IEA electronic annotation

Genes annotated directly (3):
- lpxB (lipid-A-disaccharide synthase): is active in, IBA
- parC (DNA topoisomerase IV subunit A): located in, IEA
- PA1792 (UDP-2,3-diacylglucosamine hydrolase): located in, IEA
